# cell cycle progression in anaphase: delayed

Organism: Saccharomyces cerevisiae S288C
Source: Saccharomyces Genome Database phenotype annotations

Progression of cells through anaphase during M phase of the mitotic cell cycle.

Genes whose perturbation gives this phenotype (4):
- BFR1 (Bfr1p): null, classical genetics, subpopulation of large budded cells with a short spindle, inside the mother or bud neck PMID:8913743
- CIN8 (kinesin motor protein CIN8): null, classical genetics PMID:9813090
- SMC6 (DNA repair protein SMC6): conditional, classical genetics, elevated temperature (36°C) | alpha-factor block release | p, increased proportion of anaphase cells and defective generation of binucleate cells due to chromosom PMID:20571088
- STU2 (Stu2p): reduction of function, classical genetics, greatly delayed anaphase onset PMID:33591274
